Organism: Mus musculus
Source: MSigDB 2026.2.Mm, GO biological process

Members (23):
Wdr19, Ift140, Ift70b, Ift81, Ift70a1, Wdr35, Ift25, Traf3ip1, Ift52, Ift172, Ift20, Cluap1, Ift56, Ift27, Cilk1, Tulp3, Ift122, Ift80, Ift74, Ift88, Ift57, Ift22, Ift46

Gene list: GOBP_INTRACILIARY_ANTEROGRADE_TRANSPORT
intraciliary anterograde transport
Exact source: GO:0035720
